Organism: Homo sapiens
Source: Harmonizome dataset DISEASES Text-mining Gene-Disease Association Evidence Scores
Set type: disease
Association: gene-disease associations from automated text-mining of biomedical literature
Measurement: association by text-mining

Genes (114):
OCRL, CTNS, CLCN5, CUBN, LRP2, INPP5A, INPP5E, ARHGAP1, DNAH8, CLCN4, HNF1A, ALAD, FAH, SLC2A2, INPP5B, HPD, NPL, MYO5B, FGF23, PTH, PIGA, SRY, GALK1, SLC4A4, SLC39A8,
LCN2, SLC7A7, SLC39A14, ALB, CLTRN, GC, B2M, SLC6A19, SHPK, OGDH, FGD1, SLC5A4, FXR1, ALPG, ALPP, ALPL, SLC12A3, CST3, SLC22A2, GALE, ANPEP, SLC34A1, UMOD, COX4I1, SRRM1,
GALNT3, SLC9A3, HNF1B, BSND, APPL1, CLCN3, NPEPPS, HLA-G, REN, TBK1, GRB2, CASP4, CLDN16, NR0B2, CA2, SLC10A2, ATP1A1, NFIA, COL1A1, IGLV7-43, NFIB, CLCNKB, PYGB, PYGL, ATP7A,
G6PC1, OR10K1, PEPD, PYGM, EMP1, GCG, HNF4A, WIPF2, SLC3A1, CDR1, TINAG, KCNJ1, BCS1L, TF, PORCN, LIPC, ENPP1, SLC10A1, APRT, SLC6A7, LYZ, GUSB, GPX3, SLC4A1, GP1BA,
NFIC, NFIX, CYLD, IGF2R, ADSL, PHKG2, PHKB, GSR, GALT, PHEX, AMBP, CYP7A1, LAMP2, AGXT

Gene list: fanconi syndrome
A renal tubular transport disease of the proximal renal tubes characterized by glucosuria, phosphaturia, generalized aminoaciduria and HCO3 wasting. (Human Disease Ontology, DOID_1062)
